# amyloid-beta clearance by transcytosis

Organism: Bos taurus
Source: Gene Ontology annotations
Aspect: biological process
Evidence codes: IBA biological aspect of ancestor; IEA electronic annotation

The process in which amyloid-beta is removed from extracellular brain regions by cell surface receptor-mediated endocytosis, followed by transcytosis across the blood-brain barrier.

Genes annotated directly (4):
- LRP1 (LDL receptor related protein 1): involved in, IBA; IEA
- LRPAP1 (LDL receptor related protein associated protein 1): involved in, IEA
- PICALM (phosphatidylinositol binding clathrin assembly protein): involved in, IEA
- RAB11B (RAB11B, member RAS oncogene family): involved in, IEA

Identifier: GO:0150093
Parent terms: is a transcytosis; is a amyloid-beta clearance
